Organism: Rattus norvegicus
Source: miEAA, miRWalk GO mature

microRNAs (1):
rno-miR-145-5p

microRNA set: GO0043653 mitochondrial fragmentation involved in apoptotic process
